cyclase activator activity
Homo sapiens, Harmonizome dataset GO Molecular Function Annotations 2015

Increases the activity of an enzyme that catalyzes a ring closure reaction. (Gene Ontology, GO_0010853)

Link: http://amigo.geneontology.org/amigo/term/GO:0010853
Set type: molecular function

Genes (7):
- GUCA1A (guanylate cyclase activator 1A)
- RUNDC3A (RUN domain containing 3A)
- GUCA2A (guanylate cyclase activator 2A)
- GUCA1C (guanylate cyclase activator 1C)
- RCVRN (recoverin)
- GUCA2B (guanylate cyclase activator 2B)
- GUCA1B (guanylate cyclase activator 1B)
